positive regulation of primary cell septum biogenesis
Candida parapsilosis CDC317, Gene Ontology annotations

Any process that activates or increases the frequency, rate or extent of primary cell septum biogenesis.

Identifier: GO:1905758
Parent terms: is a positive regulation of cellular component biogenesis; is a positive regulation of mitotic cytokinetic process; is a regulation of primary cell septum biogenesis
Regulates: positively regulates primary cell septum biogenesis
Aspect: biological process
Evidence codes: IEA electronic annotation

Genes annotated directly (2):
- DBF2 (serine/threonine-protein kinase): acts upstream of or within, IEA
- RHO1 (Rho family GTPase): acts upstream of or within, IEA
